Gene list: FYN
Species: Homo sapiens
Database: Harmonizome dataset PhosphoSitePlus Substrates of Kinases
Description: FYN proto-oncogene, Src family tyrosine kinase. This gene is a member of the protein-tyrosine kinase oncogene family. It encodes a membrane-associated tyrosine kinase that has been implicated in the control of cell growth. The protein associates with the p85 subunit of phosphatidylinositol 3-kinase and interacts with the fyn-binding protein. Alternatively spliced transcript variants encoding distinct isoforms exist. [provided by RefSeq, Jul 2008] (NCBI Entrez Gene Database, 2534)
Link: http://www.ncbi.nlm.nih.gov/gene/2534
Set type: kinase
Association: substrate-kinase associations from low-throughput or high-throughput phosphoproteomics data
Measurement: association by data aggregation

Genes (71):
- ABL1 (ABL proto-oncogene 1, non-receptor tyrosine kinase)
- ADD2 (adducin 2)
- AGAP2 (ArfGAP with GTPase domain, ankyrin repeat and PH domain 2)
- APP (amyloid beta precursor protein)
- ARHGAP33 (Rho GTPase activating protein 33)
- BCR (BCR activator of RhoGEF and GTPase)
- CAV1 (caveolin 1)
- CBL (Cbl proto-oncogene)
- CD226 (CD226 molecule)
- CD300LB (CD300 molecule like family member b)
- CD300LF (CD300 molecule like family member f)
- CD3E (CD3 epsilon subunit of T-cell receptor complex)
- CD5 (CD5 molecule)
- CD79A (CD79a molecule)
- CDK5 (cyclin dependent kinase 5)
- CHN2 (chimerin 2)
- CLIC5 (CLIC family member 5)
- CRMP1 (collapsin response mediator protein 1)
- CTLA4 (cytotoxic T-lymphocyte associated protein 4)
- CTNNB1 (catenin beta 1)
- CTNND1 (catenin delta 1)
- CYTH1 (cytohesin 1)
- DAB1 (DAB adaptor protein 1)
- DLG2 (discs large MAGUK scaffold protein 2)
- DLG4 (discs large MAGUK scaffold protein 4)
- FCGR2A (Fc gamma receptor IIa)
- FCGR2B (Fc gamma receptor IIb)
- FCGR2C (Fc gamma receptor IIc (gene/pseudogene))
- FLOT1 (flotillin 1)
- FLOT2 (flotillin 2)
- FYB1 (FYN binding protein 1)
- FYN (FYN proto-oncogene, Src family tyrosine kinase)
- GABRG2 (gamma-aminobutyric acid type A receptor subunit gamma2)
- GRB10 (growth factor receptor bound protein 10)
- GRIN2A (glutamate ionotropic receptor NMDA type subunit 2A)
- GRIN2B (glutamate ionotropic receptor NMDA type subunit 2B)
- H3-3A (H3.3 histone A)
- IFITM3 (interferon induced transmembrane protein 3)
- ITCH (itchy E3 ubiquitin protein ligase)
- ITPR1 (inositol 1,4,5-trisphosphate receptor type 1)
- JUP (junction plakoglobin)
- KIRREL1 (kirre like nephrin family adhesion molecule 1)
- LMTK1 (lemur tail kinase 1)
- MAP2 (microtubule associated protein 2)
- MAPK14 (mitogen-activated protein kinase 14)
- MAPT (microtubule associated protein tau)
- NFE2L2 (NFE2 like bZIP transcription factor 2)
- NMT1 (N-myristoyltransferase 1)
- NYAP2 (neuronal tyrosine-phosphorylated phosphoinositide-3-kinase adaptor 2)
- PECAM1 (platelet and endothelial cell adhesion molecule 1)
- PLCG2 (phospholipase C gamma 2)
- PRKCD (protein kinase C delta)
- PROM1 (prominin 1)
- PTGS2 (prostaglandin-endoperoxide synthase 2)
- PTPN11 (protein tyrosine phosphatase non-receptor type 11)
- PTPRJ (protein tyrosine phosphatase receptor type J)
- PTPRT (protein tyrosine phosphatase receptor type T)
- PXN (paxillin)
- RPS6KA3 (ribosomal protein S6 kinase A3)
- RTN4 (reticulon 4)
- SCN5A (sodium voltage-gated channel alpha subunit 5)
- SIGLEC10 (sialic acid binding Ig like lectin 10)
- SKAP1 (src kinase associated phosphoprotein 1)
- SKAP2 (src kinase associated phosphoprotein 2)
- SLAMF1 (signaling lymphocytic activation molecule family member 1)
- SNCA (synuclein alpha)
- STAM2 (signal transducing adaptor molecule 2)
- STK11 (serine/threonine kinase 11)
- TGFB1I1 (transforming growth factor beta 1 induced transcript 1)
- TOM1L1 (target of myb1 like 1 membrane trafficking protein)
- WAS (WASP actin nucleation promoting factor)
